Organism: Homo sapiens
Source: Harmonizome dataset TISSUES Experimental Tissue Protein Expression Evidence Scores
Set type: tissue
Association: protein-tissue associations by integrating evidence from experimental studies
Measurement: association by data aggregation

Genes (566):
NHERF4, FLNA, CIBAR1, GCC1, NRIP1, KCNG3, NKTR, AHNAK2, AHNAK, ATOSA, TRGC2, COQ10A, CELF6, GPI, GDAP1L1, PRPF8, TPR, KIF20B, IQGAP1, CEP250, RNF17, EIF3A, VPS13C, P4HA1, NAB1,
COPA, RAD50, SLC9A1, VCL, LRPPRC, ATM, SLF2, DOCK6, PTPRC, SDF4, CLTC, GCN1, WDFY4, INPP5D, MCL1, BOD1, KLHL17, BOD1L1, ZFC3H1, UBR4, SMCHD1, RPLP0, IARS1, TSC22D3, EIF3E,
LONP1, RPL30, SART1, RPL32, PYGB, RPL35, RPL34, RPL39, RPL35A, CCL5, NUP210L, EIF3L, RPLP2, KTN1, EIF3CL, C22orf23, TOMM7, S100A8, CCT5, CCT3, CCT8, MYOM2, RNF41, TGFBI, CSE1L,
RPL27A, VARS1, TPM3, HSP90B1, MYO1D, MYO1G, RPLP1, VCP, EEF1B2, ABHD17AP1, EFS, MYL6, CD3D, CFAP57, P4HB, UGGT1, UGGT2, RPL37, RBFOX2, S100A9, NEFH, NPEPPS, HNRNPH2, APOBR, EFTUD2,
DTNB, HNRNPUL2, PFDN5, NES, DPPA2, GALNT9, KIF23, COPB1, RPS3A, ZNF343, TCFL5, EIF1, LCK, EHD1, RPL18, ITPR2, ITPR1, IL7R, TTC7B, KIFAP3, CST3, RPS27A, HSPA9, HSPA8, CNOT1,
TRIR, SART3, RPL19, NUP205, PLEKHA7, RPL10A, ADAR, SLC9A4, SLC9A2, A2M, FAU, SLC25A6, IARS2, HIP1R, SF3B1, SF3B2, DUSP1, UFL1, PDS5A, TPT1, SATB1, CAPN1, TPP2, RPL23, RPL27,
USP48, RPS7, RPS6, RPS5, RPS3, RPS9, RPS8, RPL28, RPL24, SND1, RPL11, PDIA2, RPL41, FMNL1, YARS1, SARAF, FNBP1, BAZ1B, LAPTM5, TARP, SF3B3, SUPT6H, ARHGEF1, USP24, FGL2,
JUND, CD14, DDB1, RPS15A, CCDC88A, HTT, NPM1, AKAP13, TMA7, NUCLEOLIN, EIF4A2, IRF7, VIM, CLGN, SMARCA2, TMSB4XP8, RPS26P6, SGK1, RPL14, RPS18, RPS19, RPS14, ARHGDIB, RPL36A, PPP1R15B,
EEF2, MTHFD1, RPS13, RPS11, RPS16, RPS15, RPL17, TRBC2, HCK, HSPD1, ANP32B, RPL5, WASHC5, UBA6, UBA1, H3-5, LYZ, ACO2, NR6A1, LTA4H, RPL4, RPL6, RPS23, ABHD17A, RPS25,
ATP5F1E, STIP1, RPS24, UBA52, RPS26, LMNB1, LMNB2, DHX9, RPL9, SUPT5H, TXNIP, NUP210, MYBBP1A, SYNE3, NOP53, SERPINB11, USP7, MYCBP2, ANKRD20A1, TP53BP1, ANKRD20A3P, RACK1, ZNF33A, SUPT16H, EPRS1,
CNBP, B2M, NUP93, CXCR4, KLF2, DOCK10, DCTN1, DNAJC13, CSTA, AP2B1, PLBD1, RPL37A, SSB, ARHGAP22, CD52, RPL17P9, ARHGEF2, EEA1, USO1, CANX, RPL18A, AHCTF1, XRCC5, TRIM29, XRCC6,
TMSB10, DDX5, SPATA17, S100A12, DOCK11, CFH, PGK1, ALDH2, UBC, UBB, HNRNPK, HNRNPM, NOP56, IPO5, BTG1, ACTN1, PRPF6, SNRPD2, MNDA, GLG1, EEF1D, RPS21, RPL8, HIP1, RPS28,
FCN1, RPS29, OAZ1, TMSB4X, PDCD11, ACLY, ARHGAP45, TRBC1, PCLAF, PSMA6, COX6B1, TALDO1, SRSF1, EIF4A1, HOPX, EFHD2, COX7B, SRSF3, LDHA, SNX32, SOD1, SNRPG, NOSIP, ALB, POMP,
WDR1, COX6A1, FOS, DAB1, UCP2, HCLS1, GNG5B, DOCK2, ZRANB2, ITGAL, HSP90AA1, SELL, CD247, CCND3, NOB1, CYCS, LAMTOR1, TUBA4A, UBE2E1, COX8A, SFPQ, YBX1, NCOA4, ARPC2, HSPA5,
PPA1, SLC25A5, IGF2R, MYH9, CALM2, RPL36AL, DUSP2, PSMB2, SRGN, SH3KBP1, ENO1, RPL22, KRT37, GDI2, COX5A, SLK, NFKBIA, CS, RPS4Y1, GGACT, ITGB2, ITGB7, PTP4A2, HSP90AB1, RAN,
APMAP, SMARCA5, MKNK2, CD48, CCNG1, RSF1, PARK7, RPL15, PPIB, MORF4L2, ID2, PSME2, ATP5PB, PDAP1, HNRNPAB, NDUFAB1, HNRNPA2B1, PLAC8, RUNX3, MIF, GZMA, FERMT3, CCR7, SAT1, SNX22,
HMGN1, H3-3B, H3-3A, RAP1B, ATP5F1A, PRF1, RAC2, H2AZ1, ATP5MC3, ATP5PO, GABARAP, ATP5F1B, KRT18, NDUFB4, RASSF5, CAP1, IL2RB, CST7, CEBPB, NDUFV2, PREX1, CX3CR1, PSAP, S100A4, CLIC1,
AP2A1, ARL6IP5, ACTR3, RECQL, U2SURP, COTL1, EXOC5, CMTM6, PFN1, ANXA6, ANXA5, ANXA2, ANXA1, CHCHD2P9, EIF3F, HLA-E, EIF3K, HMGB2, NONO, ATP6V0D1, UQCRH, NAP1L1, MYL12A, TRIM28, GNG5,
C1orf35, CYBA, PRAM1, RHOA, FCGR3A, PRDX1, AMPD3, XPO1, KARS1, COPB2, ZFP36, DDAH2, TKT, PSMD2, HADHA, HLA-DPB1, MDH1, KRT28, PGAM1, CCT4, KRT26, QARS, DHX15, LITAF, CORO1A,
KRT27, SH3BGRL3, GNLY, MACF1, PHB2, UQCRFS1, JAK1, SNRPEP2, NME2, LASP1, JUNB, PGAM4, ITM2B, UTRN, MSN, ESYT2, IFITM1, KRT24, CCT2, GARS1, FBL, PDIA3, EIF4G2, EHD3, CD74,
G6PD, PDIA4, GRTP1, S100A10, IER2, NKG7, KRT25, MYD88, RB1, KLRB1, SLC25A3, FTH1, SRP14, DDIT4, NUMA1, ODC1, CKAP5, SYNE2, IQGAP3, CAMSAP1, TFRC, HMGA1, CKS2, RRM2, HLA-DRA,
CLTCL1, LGALS1, HLA-DQA2, TXNDC17, IGHG1, CUL3, IQGAP2, PHLDB2, BRI3, HLA-DMB, IFI30, S100A11, TYROBP, FGB, CAND1, URI1, SLFN5, NBEAL2, SYNGAP1, POU2AF1, SH3BP1, PDXP, DAB2IP, GZMB, KLRF1,
SPON2, PNPLA8, MYO9B, ADGRG1, STAG1, RASAL2, DDI1, TSPO, CEBPD, LGALS3, CTSS, GRN, RGS2, GPX1, DYNC1H1, SPTAN1

Set: leukocyte
Any of the blood cells that are colorless, lack hemoglobin, contain a nucleus, and include the lymphocytes, monocytes, neutrophils, eosinophils, and basophils. (BRENDA Tissue and Enzyme Source Ontology, BTO_0000751)
